Organism: Homo sapiens
Source: DSigDB
Evidence: ChEMBL activity

Targets (5):
- CYP3A4 (cytochrome P450 family 3 subfamily A member 4)
- CYP2C19 (cytochrome P450 family 2 subfamily C member 19)
- CYP2C9 (cytochrome P450 family 2 subfamily C member 9)
- CYP1A2 (cytochrome P450 family 1 subfamily A member 2)
- CYP2D6 (cytochrome P450 family 2 subfamily D member 6 (gene/pseudogene))

Compound: fluconazole
